Organism: Homo sapiens
Source: TFLink, small- and large-scale evidence (part 3 of 3)

Targets, continued:
KLHL7, TPMT, CEP95, TNRC18, YDJC, HES4, IL23A, SCRT1, YBX3, SLC25A15, GCDH, ARMC9, SANBR, ZKSCAN2, LYSMD4, RPL3L, AP2A1, MAD1L1, UCHL3, STAM2, PEAR1, DGUOK, CCS, OTUD7B, PTPRG,
PTPRN, XRCC4, PPM1H, DHX8, BHMT2, GNL1, TP53, TOM1L2, ZSCAN32, CRLF3, BLTP3B, SRRT, HDDC3, UBR5, NMT1, ZNF286A, ABCF3, AVPI1, POC5, XXYLT1, COA8, SH2D7, KBTBD8, UBL7, GRAMD4,
FN3KRP, HTRA2, GPALPP1, SSTR5, CYP19A1, RNF34, CAP1, FBXO33, RNF149, OSBP, GLS, PECR, LMBR1L, NACA, MED9, CCDC40, H2BC3, ZNF350, CEP152, TOP1, ATP6V1C1, EIF5B, NDOR1, ZNF843, ELMOD2,
ACOT13, NR1H2, KDM1B, PSMB4, TRIB1, LIAT1, ARMC1, RNF214, ITK, PCGF6, ATP6V1G1, ZNF326, SMAD6, HAPSTR1, ZNF566, FASN, TTBK2, RAB28, ZSCAN2, FIRRM, FBXO7, UTP23, IQGAP3, LYPD5, PSIP1,
RPRD1A, IL12A, PGRMC2, ITSN1, PWWP2A, AZI2, DCUN1D5, GPLD1, RAVER1, PAM16, TENT2, SLC39A9, COX7A2L, SAMD10, HNRNPK, SON, RARS2, SMAD5, RNF20, IFTAP, TMEM14C, WDR47, NID1, AKIRIN1, BCL6,
CAMTA1, OSGEP, CHD9, GABPB1, EXOSC5, AGBL3, SEC22C, GGNBP2, SLAIN2, UBALD1, CCSER2, PARS2, DUSP5, FAM120A, CLCN6, SERPINA10, ITGB1BP1, HES1, ZNF646, VAMP5, PEX10, ARL6IP6, ATP5MK, INKA1, PIH1D2,
PNO1, NICN1, ERRFI1, H2BC5, SLC25A28, GLI1, BCAM, GPATCH11, NSL1, ZBTB26, EHD4, PSMD1, EFCAB13, ZFAND3, MED20, GCAT, CCAR2, NDUFA10, TBC1D13, CHST13, ANKRD34A, BAK1, TBC1D10A, PHLDB2, ACVR1,
ARL6IP1, SPRTN, EFEMP2, ZNF91, BTBD7, MBD4, VMAC, ATXN2, CFAP298-TCP10L, DUS2, MED18, EDEM2, GABARAP, UQCC5, LCORL, NUCKS1, WDR45, SRSF6, LYRM1, STC2, NET1, TAF1B, GNB1L, DHX36, DCLRE1B,
PRIMPOL, ZNF879, PANK2, TRIAP1, RECQL4, SCLT1, PSPC1, PCIF1, PABIR1, ELP2, H2BC4, TNFAIP1, LLGL2, IER3, MAP3K4, KIAA0319L, NAPA, C20orf204, NKAP, COPB1, C8orf82, LDAH, ETAA1, PRDX6, LHB,
FOXK2, TXLNA, ICMT, NPFF, ZNF84, SH3BGR, TSNAXIP1, RASAL2, SERPINE2, STMN3, PSMC6, FGFRL1, TNFRSF10B, CCZ1B, PPFIA3, RAB5IF, ATP6V1B2, MRPS31, C8orf76, CWC22, TMBIM1, GLB1L, CKS1B, NUDT15, ZCWPW2,
USP7, LIG4, SSB, NME7, DEXI, HOMER2, PTPN12, IQGAP1, ZDHHC8, ZNF707, THADA, SEC61B, HERPUD1, POLR3D, MBLAC1, ITGB3BP, FHIT, NAXE, ZNF331, RFX3, KRABD3, CEP76, GATAD2B, LCA5, ADAM9,
RBP5, RHOD, NLN, TATDN2, TOX3, SUN1, HSD11B2, PLD3, TYW1B, DUS3L, ZNF224, PHTF1, CEP83, DAZAP1, TSEN2, RALGAPA2, REL, SDC2, PIK3CB, GMFG, SLC35A2, FNDC5, TPP1, CEP70, TMTC3,
NPHP4, MYO15B, MLEC, PRR5-ARHGAP8, MYO9A, ALDH1L1, FAM89B, METTL14, PHRF1, SOCS7, RABEP2, SYAP1, CARS2, POLE3, KNOP1, KRI1, MTMR14, YTHDF3, BMAL2, SRM, ITPR1, RALGDS, SLC4A7, PARP4, OSBPL10,
F7, ZNF770, PKN3, BICRAL, WHAMM, RBCK1, RCN2, CAPZA2, TSPAN10, PHOSPHO2, MTHFD1, ADAM17, ZNF442, ALDH4A1, APOL2, ARL2-SNX15, B4GALT7, BRMS1L, HSPB9, SPACA9, RNF208, RGP1, IGSF23, RMI1, NUP214,
FRRS1, OGA, AOX1, ESYT1, TFCP2, GEMIN5, NHLRC2, SLC2A8, LRRC58, DHODH, CYB5R4, CDKN3, USP40, NR2C1, NABP2, POLR1A, DEPDC1B, KIAA1328, STAM, LDHA, ZNF547, LHX3, RNF139, RFC1, UBE2V2,
CLPTM1, GMDS, KDELR2, ZFYVE26, CCDC107, HSP90AB1, FBXO42, EPO, MFAP1, MIS18A, NDUFA12, MPHOSPH10, REXO4, ELMOD3, NELFCD, CRTC2, ATP13A1, IFT74, PLEKHA3, RASSF10, PFKFB1, NEK5, RAD54B, GOLPH3, CHKA,
UPRT, BOP1, ZNF619, NAF1, NIPSNAP2, WRNIP1, IL12RB1, PI4K2A, TMEM87B, PLBD2, CIAO3, CASC3, ARID3A, TOGARAM1, UBXN11, ZDHHC14, B3GNT3, CCAR1, NCF1, RBFA, SLC25A26, RPL31, KLF11, CXXC1, PGAM1,
NDUFB5, TMEM242, MTMR10, WAPL, MUC5B, RNF167, SMIM29, AP2S1, NUFIP1, AKR1B1, GLI4, SERINC4, RUVBL1, PIGA, SLC23A1, PLXNB1, PDS5B, USP5, CLTCL1, CTDSP2, DIP2B, CPB2, CIMIP5, ANKRD28, EFHD1,
ZNF589, ATG13, TBCEL, C21orf58, CENPF, PDZD9, ZNF585B, CWF19L1, ARPC5L, PTPN18, BRD4, FGD4, ARMC5, NME2, AMDHD2, SYNE1, NBR1, SOX13, ERI3, P3H4, GEMIN7, PSMB6, RAN, CUL2, FBXL9P,
METTL13, MCM4, CTU2, ZSCAN9, XAB2, CDKN2AIP, TMEM106B, SULT1A1, HYOU1, ZNF584, GRIK2, GID8, PTK2, EMP2, E2F6, ADAMTS4, BSDC1, SNX29, ODC1, HNRNPA1, KCNH1, ACAD10, NDUFAF1, S100A1, UNC13D,
ATPAF2, MPDZ, SNX25, USP36, ABCC2, UBE2J1, CHMP7, GRPEL1, HDHD3, LIN7B, B3GNT4, ZNF221, CCDC163, ZNF655, TTC1, TAF4, OPTN, TASOR, SNRPE, CKAP2L, YTHDF2, CDC34, YIPF1, RHBDF1, ZMPSTE24,
PLK2, PGBD4, SP5, AP5M1, AP5S1, ZNF321P, GLTP, ANKS1A, RELB, TBCD, CXorf58, TUBGCP5, BLZF1, ODAD3, CDC37L1, WFS1, ATP6V1D, TSEN54, SUPT4H1, SNRK, ZNF569, FARS2, BAG4, NDE1, PXN,
B3GNT2, NR4A3, SPMIP4, SDHB, B4GAT1, MDM2, ZNF445, PPP3R1, LCA5L, SPATS2, CPOX, SPPL3, LPXN, SNAPIN, DNPEP, PGAP2, STRAP, PRR13, SBK1, EHBP1, UNC93A, HSF1, ZNF395, MTERF1, RPS12,
MANBA, TRAPPC5, GRWD1, TMEM45A, EDA2R, PPIL4, TSSC4, MED29, PTPN21, DBP, CCDC90B, PRKAR2A, TCTN3, ANTKMT, PMS2, SLC2A10, PPARD, ZNF7, MED25, ARFIP1, APOF, XPO7, SETD1A, CD300LG, MICU1,
ZNF524, CCND3, TRIM44, GALK2, KCMF1, CARS1, SHLD3, RNF181, POLR1B, HSPBAP1, MNMIP1, JTB, XPR1, DZIP3, CAMSAP3, TPP2, GFI1, NEK11, RBM17, SERPINE1, AKR1C3, HHEX, USP39, UGT1A5, ATP8B3,
PPID, SOD2, BMF, APOB, ORC3, TBC1D22B, PPP2R1B, ZC3H6, ANP32A, SRP14, EXOC3L1, U2SURP, PABPN1, PEF1, NAPB, UBFD1, NCKIPSD, FAM114A2, KLHL24, PCGF1, DOT1L, UBA2, GMCL1, MOB3C, INSR,
VTN, EIF2D, TEPSIN, ERCC6L2, HS3ST2, MAST1, SPATA33, HSD17B12, PPM1E, EFL1, TFG, H2AC20, SSU72, PAFAH1B3, CDCA5, SLC25A19, SHC3, BDP1, POGLUT3, CSNK1G3, KATNIP, BPNT2, MYDGF, ANKRD9, STK40,
RELA, PCYT1A, ZNF407, NFATC4, KDM6A, UBE2Q1, GTF2F1, SLC30A1, SMPD1, ZNF66, WDR11, SMARCA1, SCGN, POLR2E, TGS1, ATXN1L, DDRGK1, IWS1, IPO8, PGM2L1, AIMP1, SERPINB1, CKB, ZNF219, IMPACT,
PSMD8, RPAIN, RILPL1, PNISR, XKR9, ZNF609, NEK10, ACLY, OSBPL6, BCAS4, YWHAZ, FUOM, SHISA5, CRK, TRA2A, TBC1D25, EPG5, GYS1, CRNKL1, CACNB3, SMURF2, SMIM14, SCNN1G, PSMD7, ALDH6A1,
NUDT4B, ALCAM, HEXA, HOXA6, GNAS, COPB2, FKRP, RLF, ECSIT, SLC27A5, TJAP1, ASCC1, ALKBH5, SLC16A6, UBQLN4, UBR1, GTF2B, SPATA2L, NOP16, YOD1, COPE, MAPK8IP3, CD58, PPP1R10, SPTLC2,
SLC25A39, ANKRD52, SRSF3, NAA16, ZBTB41, MIR1915HG, ESF1, CEP164, ZNF670-ZNF695, SPATA1, CHCHD1, ZNF766, ESAM, CDK4, SYDE2, ACTR5, POLA2, ELOB, TBC1D15, ASB7, AP4E1, FRAS1, STRN, CPSF3, PAXIP1,
CALM1, GOLGA2, AVEN, RAD54L, GTF2H5, GLUD1, LRRC40, CCP110, ELOVL1, GPRIN1, MIEF2, CTIF, CNOT7, B2M, ZNF180, SFT2D1, GATC, TCIRG1, MSMP, CLTB, BNIP3, PLEKHG4, PARP1, POT1, HM13,
TMBIM6, AMH, SENP3-EIF4A1, RALGAPA1, NR2F6, HSD11B1L, MRPL48, ATP8B2, HNRNPA0, PPP2R3B, DMAP1, LMF2, VPS54, DYNC2H1, EEF1B2, ATP5PO, KLHL22, ASRGL1, COA3, SF3B5, WASHC5, ADH5, DCTPP1, KLHL11, BNIP2,
ZNF518A, STK35, TBC1D12, ZC3H4, CCDC127, TSC22D4, REEP4, STAT6, IMMP1L, GRIN3B, RUFY2, GNG5, DIS3, CPPED1, ZFP2, GATD1, ACAP2, MOGAT3, ARHGAP32, ACY1, CEP120, PUSL1, HNRNPF, PLPP6, MOB1B,
OSTC, CAPN11, CEP72, DFFA, STARD5, C1orf35, RAI14, TNPO2, ZNRF2, PPT2, FERRY3, ERP44, SSR3, AMBP, LPCAT4, FOXA2, ABCA5, CCNJ, EVI5, KAT6A, FTCD, TUBB2B, PMM2, NACC1, PACRGL,
CEP192, POP1, MYO5B, EEA1, TBC1D4, EEF1AKMT1, KIAA1143, DLL1, PHTF2, RABGGTA, PRXL2A, FAM227B, PYCR2, SPRING, AFG2B, PRPF38A, CHCHD2, CSNK2B, FAAP100, PAXBP1, NDUFB4, ADGRF3, SCD, SAXO1, PKN2,
NRAS, CPEB4, FAM110A, SOWAHC, TTK, SEMA3G, JRKL, CSRNP2, APOC2, MCF2L, LBR, MSH5, APOA2, UVSSA, ZNF200, C19orf73, THAP9, ANTXR1, GLT8D2, RETSAT, FKBP1B, DNAJC25, TRAF4, UTP20, PRLR,
METTL15, MTRF1, DEPDC4, TANK, TMEM51, ATP5MJ, ZFHX2, LAMTOR1, SPACDR, JUND, CTSH, TRUB1, SPOP, FANCE, FBXL19, PEDS1, HTD2, IST1, HIP1, EXD2, ATP5MG, LRRC41, S1PR2, TRIT1, TRIM24,
IPO13, ATF3, TBC1D2, DCUN1D4, CENPP, THAP7, ZNF362, RAP1GAP, ZNF503, GSAP, PEX3, ING3, C6orf47, C3orf86P, MAN1B1, MORN5, MXD1, DDB1, FOXRED1, VASN, LAMTOR4, MAF1, ZNF14, EIF3K, GRIA2,
C1orf159, TIMM9, ARPC3, PDPR, ANO10, TXNDC17, ADPGK, DPF1, ITPRIP, C11orf24, ATG5, HYKK, INVS, GLE1, KLF5, SLC17A5, ZNF26, CLUH, ZBTB32, CYB5B, CA13, SPCS3, DNAI7, CATSPERD, TFE3,
PAN3, PLIN3, STAP2, CNIH1, TEX261, SLC60A1, NAGPA, MRPL44, CSDE1, HACL1, NOAZFP, NUBP2, SOWAHD, LZTS3, NUDT3, DYNC2I2, SH3RF2, ASIC4, NUDCD3, PTPRN2, TBX2, HCFC1R1, WEE1, PLS3, WDR5B,
ANKIB1, ENTPD5, MORN4, TRMT61B, RASSF4, SLC7A5, SOCS6, UNC45A, NDUFS3, FBXO46, SIN3A, PPP1R14B, SEC23B, PDE8A, THNSL1, GTF3C4, RNF220, JUNB, CAMK2D, GTF2H1, TEDC2, KRAS, NOPCHAP1, HEMK1, P3H1,
GSKIP, GPX4, LYST, DUSP14, TTF1, ERG28, MCCC2, ACAD11, SPC24, PRPF18, JOSD1, FBXO43, BLTP2, SLC38A12, DLC1, HSPA14, TJP1, TMEM231, ATRX, RNASET2, TMX3, PPP2R5C, SAP30BP, CUL9, SLC25A53,
ZUP1, ZNF449, NXN, LYRM7, ABI2, SLC25A51, BRWD3, DLAT, NANP, DYNLL1, NOP9, AMOTL2, TLCD4-RWDD3, SLC39A3, RRP1, TOR4A, PIGB, CKS2, MRPS28, ZKSCAN8, ENTR1, PLCG1, CITED4, C2orf92, RARA,
LTBP2, UBL5, NAGLU, ZNF235, PSMC3IP, LRP2BP, PDK2, IREB2, ZFP14, REPS1, TDP2, NSMCE3, SENP2, LYRM2, KIF15, FBXO36, MXRA7, CRY2, AQP11, VPS33A, PPP1R15A, FBXW2, DGLUCY, C2CD2, ABTB1,
PSMG4, TMEM14A, UHRF2, UBTD1, BCCIP, ARG2, ZNF117, RAB10, SMARCA4, PSMC2, MELK, ACD, TTPAL, AP3S1, PSAT1, NPAT, PLEKHG6, NME6, ARL13B, DNAJA1, ARPP19, THAP10, TM9SF1, C3orf38, INKA2,
WDCP, FLCN, TRMT11, PPP1R2, CHD1, GALNS, TIPIN, IFFO1, QRSL1, ZDHHC6, COX16, TRIM27, MOSPD2, CLYBL, TYK2, UBE2Z, LIPA, PPP1R8, BCKDHA, CCNB2, TRAPPC10, FBXO11, RPL27, FRS2, PLPPR1,
GLDC, ZC3H13, HACE1, ASB6, GET1, CIRBP, DCTN1, PIGT, BLOC1S5-TXNDC5, ATPSCKMT, TSC22D1, ANKS4B, SERAC1, CPLANE1, COPS3, BKGD, ZDHHC24, HAUS3, AQR, TMEM267, CTBP1, SLC17A1, LLPH, DEPTOR, DDX39A,
WASF1, KIAA0825, NFS1, METAP2, JAML, D2HGDH, PDIA6, ASB16, C19orf38, MAIP1, TTC32, CCNY, ABCA1, BAIAP2L1, TM4SF5, RORC, TMEM185B, ATXN3, FRMD8, MISO1, GGCX, SLC25A42, ALLC, IKZF4, PRKAB2,
HSPA8, FOXK1, ZWILCH, KIF21A, CSNK1G2, FLNA, HECTD3, NSMCE4A, CSAD, PON2, PRP4K, HUS1, TMBIM4, PHACTR4, ZNF121, SBDS, ZC3H18, POLM, ZNF214, AARS1, SNAI1, C1orf52, RPS7, MBD5, SPATA2,
LCMT2, CCDC167, PABPC1L, CIAPIN1, L2HGDH, ZNF629, POLD1, NFX1, BAX, MARF1, PPCS, TRABD, KLF6, ATP6V1A, RHEB, RPUSD4, ATP7B, SSBP3, GPR157, CATIP, CCDC88C, CWF19L2, KAT7, OGG1, SOBP,
NEK2, AGL, NUFIP2, PFKFB4, TSEN15, PAK1IP1, RNF8, NUP210, NCOA6, ZC3H10, KHK, SNX18, PKP4, ZDHHC18, ITCH, PIP4K2C, GDF15, PKDCC, RPS3, GPR6, TAS1R1, TRAK2, EEF2K, NAB2, PDCD6,
SH3RF3, USP48, IRF2BP2, PTPRK, SEM1, CENPT, CDC14B, MED4, RREB1, IQCC, APOO, TOLLIP, TBC1D9, SLC2A4RG, BST2, PIGG, FAM43B, UTS2B, ANLN, SLC25A21, ZNF182, CDC26, FAM174C, ZNF44, TRAFD1,
VDAC1, CCDC174, NDUFV1, DDX28, MED16, CASP3, AP5B1, SECISBP2L, ANKRD49, POLR1D, ATF6B, SCO1, MOCS3, TPH2, SAE1, CENPC, MAMSTR, STOM, CPNE3, PHAF1, ERBIN, CD46, TEN1, TAX1BP3, CHD1L,
CDH24, LCMT1, ZNF585A, AEN, HNRNPDL, BRCA1, MMP15, FKBP1A, RPL19, GGT7, TACO1, MTG1, PRDM1, IMPDH2, PFN2, CAGE1, VSNL1, PAFAH1B1, SNRPA, PTGES3L, PSMA2, SYMPK, TADA1, STAT3, LARS2,
MINDY2, PUS7, PNPO, DHRS1, TMEM238, EIF2S1, SYNDIG1L, IMMT, FKBP15, RAB5A, AKR7A2, DLX4, ASPHD1, ATP5F1B, EEPD1, COX10, BUB1, WSB1, OAZ3, CDCA7, DYNLT2, ANKEF1, ZNF530, PSMC3, FAM53C,
MGME1, MATR3, MIDN, FGFR3, STK32C, TACC1, RAMP1, LOC730098, CEP112, SRSF11, MYL12B, TCF25, RMDN3, WASHC2C, ZNF684, CLMN, AIFM1, TMEM44, FUBP1, C6orf62, PARD6B, PRMT3, GPANK1, EIF4ENIF1, TIGD1,
VPS37D, CPAP, ITGA7, LRRIQ3, MAP2K1, CLHC1, KMT2B, EPS8, POLG2, APOA1, RIF1, RFXAP, CCDC66, NUP160, HMGB1, NUP93, MARCHF7, ZNF680, RPL24, EXOC4, EBI3, B4GALT5, SHPK, AKR1C1, PURB,
PTPN6, NAA50, PPP5D1P, PPP1R11, SPAG16, MRPS27, PIM1, PFDN2, PCSK1, MICU2, ZBTB24, UQCRC2, C11orf65, FLOT1, KIAA0513, NDUFB7, HOMEZ, SAMHD1, ZNF714, SPECC1, GPR137, FNDC4, NAE1, TIGD4, PVR,
RAD51AP1, VWA8, H2BC9, AJAP1, CPNE1, ZFPL1, CRACR2B, RIMKLB, PPP1CB, DTYMK, TMTC4, NRSN2, GOLPH3L, ZNF343, NKX3-2, PRMT9, EME1, COX5A, CNST, DNAJC25-GNG10, SRGAP3, TOP3A, NOL9, CEACAM7, TMEM212,
TIMM29, RNASEH1, PFDN4, VPS4A, SDC1, CSNK1G1, RASD1, PARP9, ATP7A, EXOSC10, C1QBP, LMO4, SPATA6L, ABCD1, CA11, CHMP3, DNAJC3, RTN4, MTR, RPS14, FOXN3, FAM120AOS, VAV2, ACTMAP, RBBP4,
MINDY1, PELI1, GPATCH8, ZNF236, ZCCHC4, CERS6, FUS, ARID1B, SMARCC1, CTH, PNKD, TMEM234, SWT1, ZRANB2, KLHDC2, PTP4A2, UBE2W, CHD6, BCLAF1, USP38, ELAVL1, TMEM117, ITPRIPL2, RAD50, SCRN3,
SPSB2, ECHDC1, ZFAND6, CFAP43, ITGB5, AURKA, GABPA, NINL, SQLE, OST4, THTPA, VCPIP1, MMACHC, LEMD2, MINK1, PRKDC, GOLGA8A, FNBP4, ADM, ATRAID, RBM45, RNASEK-C17orf49, OPA1, ZNF169, ULK4,
ERCC4, RSRC2, ATN1, PLEKHO2, ORAI1, VMA22, ADNP, ZNF146, ACAP3, ISG20L2, TSLIG1, HESX1, VPS26C, CBX1, CEP57L1, CDC42BPA, TUBB3, CDT1, SRRD, VPS37A, ERO1B, FLRT3, DUSP16, TNFSF13, PTGDR2,
CWC25, HACL2, ILKAP, POM121, TSNARE1, NBPF1, ENPP1, SACK1E, ARHGEF39, TUFT1, GFI1B, C6orf120, DYRK4, KRR1, TCTA, NOC4L, UIMC1, HELQ, BIN3, UBE4A, RAB11B, ZCCHC2, TPR, DCTN4, PSMD14,
ARID5B, H2AZ2, ZC3H11D, RNF144B, VAPB, EIF3F, MRPL27, RABGGTB, CLDN12, RAD23A, LUZP1, HDAC6, HDAC1, DOCK7, HSCB, SRP54, UVRAG, SMC5, PGM3, EBAG9, RPH3AL, USP10, SELENOH, STX16-NPEPL1, SNX7,
SCFD1, H2AC25, MAEA, NPM2, ADPRS, HMCES, CEP104, SLC7A1, STAT5B, SEC14L1, MGRN1, LAPTM4B, SEMA3D, TIMM21, SKIDA1, RBBP7, TFRC, CNOT4, GNAT2, SRP19, ZBTB3, PRDM15, PIGN, CHURC1, SLC38A10,
TOP2A, EFCAB11, SAFB2, MIIP, NRIP1, SLC22A4, SETD1B, DRAP1, DECR1, RNF2, NUDT6, PEAK1, GPD1, AK7, MAK, TCAIM, ADCY10, SYT7, HTR1A, PCK1, NYAP1, SLC16A13, PPP4C, ATP6V0A2, PDCD5,
CUL3, NUP58, IFT81, RBM22, FASTKD3, ABLIM1, SKA1, ABHD17A, ARFGEF2, MTMR11, MARS2, FMO5, HNF1A, NHLRC3, SPAG4, STAU1, HOOK2, TMEM97, FLYWCH1, CYTH3, ELOC, KDM5C, CIT, NAA80, PRTG,
TMUB2, DYNC2I1, GSTA4, TPRN, CRYBG3, PAAF1, DCUN1D3, MYCBP2, IL17RA, TMC7, TOMM7, RFK, WDR53, PARL, TRNAU1AP, SAXO2, HADH, PACS2, ENOX2, POLR3G, LEPROT, IDNK, RAB42, FN1, FBXO17,
SAYSD1, IDE, TCERG1, NAAA, PITPNA, NFKBIL1, TREH, STX2, ACAD8, PSMC4, GPAA1, TINAG, PSCA, TOR1AIP1, CCNYL1, EBPL, PTPRH, UBR4, ITPKC, CDK11B, QTGAL, VPS33B, NOXO1, ZBTB25, CLIP1,
HNRNPM, TMEM127, AGXT, SNRPA1, HSPA1A, GANC, THBS3, EIF2AK3, ZCWPW1, TARS2, GDE1, NENF, NREP, YEATS2, OXSM, G3BP2, TMEM263, UFSP2, UBE2T, MBIP, ORMDL3, IRF2BPL, LTBR, SIRT5, OGDHL,
CDCA3, HAL, OSBP2, USP28, ADCY9, PGRMC1, ARFGEF1, LANCL1, DIPK2A, TTC31, DNAI4, SPTLC1, FBXL14, CASTOR3P, CTHRC1, EXOSC6, TROAP, DNAAF5, RNF126, PDE11A, F11R, PPM1A, CFL1, SRARP, BORCS7,
NAGS, MRPL54, MPHOSPH8, TBC1D17, SLC28A1, PIKFYVE, PPP1R15B, SLC39A11, ABHD4, RAD9A, YY1, DNAAF9, PGLS, METTL8, EMC4, RHOF, ACTR1A, UGT2B10, POLR3GL, GINS3, SLC2A4, UQCC2, TBCCD1, GZF1, CEP55,
FRAT1, CNBD2, ERMP1, ZNF354A, DGCR2, NOP53, ZNF517, STMP1, PIK3R2, DRC2, NOC2L, CMAS, TRAPPC14, PSMA4, AUH, RAB12, NCAPH2, PIK3C2A, SCAMP1, MED28, SLC68A1, KIFBP, RNF41, TAMM41, POLR1E,
HNRNPR, GOLGA5, C1RL, SMPD2, U2AF2, ZNF322, THEM4, IFT25, SGTA, TPT1, RPL36AL, HIRA, ZNF669, NTAN1, TYMS, AHI1, MTRF1L, MOCOS, MADCAM1, OSBPL11, DIP2A, KCTD14, VPS35, CTDSPL2, TLE2,
GAREM1, NSMAF, HSPB6, TTC4, CDKL3, COMMD3-BMI1, RNF44, TPCN2, WIPI1, SPAG7, CLASP2, ANXA9, DNM1, NR1H3, COX6A1, ZNF43, ZFYVE27, CMTM3, MAML3, MOB1A, RAET1G, MATCAP1, SH2B2, ANXA7, ZNF625,
SEPHS1, DKKL1, ELAVL3, MPG, ZNF713, MYL12A, RELL1, PTRHD1, PROS1, HSBP1L1, IGF2BP2, MRPS18A, KRT18, TDP1, RPL10A, SLIRP, SH3BP5L, SUPT7L, NOS1AP, BRIX1, CHID1, WDR87, UTP18, MYORG, FBXW9,
NDC1, SACK1G, BOLA1, PGGT1B, MED8, ANKRD23, XPO6, CKLF-CMTM1, CALCOCO1, PRRC2A, DOC2A, FBXL18, ZFP62, SLC35D4, EHHADH, CDC40, EAPP, WHR1, NUP85, USP15, TMEM8B, RNF122, RNASEK, BTK, CEBPZOS,
TOPBP1, AHNAK2, PIK3R4, CNP, ZNF593, DAGLB, IKBKG, IGHMBP2, RALGPS2, HSP90AA1, MECR, LSM1, DCAF15, MRPL35, NDUFV2, TSPYL4, NDUFB9, SLC25A14, ALG12, METTL25B, CYCS, CDK2AP2, C5orf47, MRPL57, RPL22,
RCC1L, LGALS1, WRAP53, DHX40, SOCS4, UBE4B, DCAF6, RHBDD2, FGA, EIF4G1, FLVCR1, EP400, ITGB4, MTFMT, UNC79, TPRA1, CAMSAP1, SEMA6A, MED22, ESRRA, CYBA, STYXL1, PIGBOS1, BORA, KIF12,
H2AZ1, MLLT1, NEK7, DUS1L, TRAPPC9, PARPBP, RFX2, ZNF562, NOP10, MGAT1, CTNNBL1, RUVBL2, BCL3, MYO18A, USP42, KPNA1, SRSF7, NDUFAF3, SACM1L, CLINT1, SMARCC2, HAVCR1, THAP5, RUNX1, ZKSCAN4,
KANTR, SINHCAF, ZSCAN25, EIF4A3, MAP3K13, BMI1, SEC24C, MTSS2, EFTUD2, KCNS2, CAMLG, RIC8A, LMCD1, UCK2, PSRC1, PDK1, COL27A1, SNRPD2, DCPS, RAD17, TNNC1, AHCYL2, ANXA11, ESD, SLC25A20,
OXA1L, PLK3, JKAMP, SLC44A3, ARK2N, ATAD3B, MAGOH, HPS4, KLHL36, ZBTB4, PET117, MED12, BLOC1S2, SYT14, DNAH10, H2BC26, TUBA4A, MRPS18C, TP53INP1, GLOD4, AGA, ALAS1, LRPPRC, MTRES1, P4HA1,
SEPTIN1, C12orf43, ODF2, ALKAL2, SPACA5, SMC3, EMD, ZDHHC7, RPP40, DCAF11, CHLSN, ZHX1-C8orf76, SMIM7, TFIP11, TRAM1, PQBP1, DORIP1, CLPTM1L, MKNK2, ZNF787, PTPN4, CREB1, SHLD1, NSUN2, ATF5,
ULK3, IER2, AGO3, TULP4, KIF20B, LRRC36, SRSF4, C11orf98, CDC23, CRELD1, HTR5A, ANKRD26, CKLF, TUBD1, ANKZF1, ISG15, SLC25A25, ALKBH2, LENG8, DHX35, IGF1R, FZR1, SLC43A1, PPIH, MRPL3,
EXOSC1, TEAD4, LASP1, RFWD3, SS18L1, NDUFAF4, FHIP1A, HS3ST5, MAN2A1, PNPLA6, NIM1K, PEX14, DENND5A, TFB1M, DVL2, ATXN7, RANGAP1, ALDOC, COQ4, FKBP10, ALYREF, POLI, LOXL4, SMG8, COMMD10,
ACTN4, MEIS2, ZNF599, ZNF740, RPL5, NDUFA13, MED10, STEAP1, CCNC, TBC1D32, N4BP2L1, SIRT6, NPC2, ELOVL3, POM121C, ZNF438, CLU, TEX10, DDX55, ENTPD4, HEXB, LRCH3, NKIRAS2, SH2B1, LOC645967,
TUT7, ANAPC7, NDUFS8, BOD1L1, COCH, SNX27, RNF11, ADSL, RPS16, MSANTD3, MKS1, CPD, KANSL1L, TMEM14B, LDB1, AREL1, MCAT, PDE12, TMEM43, DEAF1, PROKR1, MRPL32, RNMT, LPGAT1, TCFL5,
WDR12, ZNRF1, UPP1, RAB5B, BTN2A1, RIPK2, KDM4A, LRIG2, SURF6, SLC25A33, RPIA, CENPBD1P, RIPK1, RBM12B, ZFPM1, MYBL1, VDAC2, MAP2K3, FBXL12, KIAA0232, ISM1, ZNF277, MON2, BTG3, IDH3G,
GPR160, TMEM268, PTPMT1, CHD7, PTPN23, SLC33A2, FBXO10, GLG1, NPRL2, ARFIP2, CEBPZ, FOXM1, TERF2IP, ROPN1L, ATXN2L, ANAPC15, CCPG1, DUSP18, PDHA1, LLGL1, KLHL9, MDH1, KDSR, CCDC30, CHGB,
CEP78, EIF4G3, DOP1A, SCAF11, TMEM9, BRI3BP, ARVCF, UBE2N, ZER1, RPL12, TMEM256, UBXN1, WBP11, E2F2, RRBP1, DSC2, DNAJA2, UQCRQ, USP19, VLDLR, RPP38, DNAJC2, PCGF5, SAMD4A, CFAP418,
MAPK8IP2, MANBAL, PHF19, CDC20, ZCCHC10, ADCYAP1, SLC34A3, SERINC5, GRIN1, RBBP9, YBX1, HEXIM1, CIP2A, SCP2, ENO1, PGM2, MRPL51, ITGA1, HNRNPLL, PON3, LSS, PHKG2, ZNF8, PGBD5, WDTC1,
RPS6KA4, RBM38, ZNF346, PTBP1, HBQ1, TSPAN4, ZNF414, H2BC17, BLTP3A, RBPMS, ZNF839, PAK4, SARS2, ZNF45, CMTR2, ABAT, PLS1, WASHC2A, GPR176, MITD1, EFNA2, IRF2, TAF10, CCT6B, THSD8,
UBC, CCT4, ZNF670, TNFRSF21, RAD18, JSRP1, H2BC15, SLX9, LMNB2, FAM32A, EPC1, RXRB, MRPL17, SEMA4C, GOLGA3, ZFP36, GGH, PITRM1, ATG4C, CCNDBP1, HACD3, CCDC137, GOLGA4, CCDC124, PDLIM5,
TEFM, PDZD7, TRAPPC11, CNOT12, AMDHD1, GALR2, C9orf43, LIN54, FGD6, IKBKB, IMPA2, BCKDHB, TYW3, RDH14, ZSCAN16, PRKACB, MAK16, CCL15-CCL14, SLC29A1, TBC1D7, SGK3, BBOF1, ZNF57, SMYD5, ZNHIT2,
KANSL3, NELFE, TOX4, C1D, PPOX, SYT4, RNF114, OSTF1, ZSCAN22, RAE1, CHPT1, METTL26, CERS5, PPP1R9B, MED30, CBX4, IGF2BP1, GNPDA2, HSD3B7, RUNDC1, ITPA, SNX13, YWHAH, ASMTL, C2CD2L,
AARSD1, CCDC28A, FA2H, DBR1, ZNF398, TM2D1, CCDC88A, PPT1, PDS5A, CEACAM1, KCNC1, JAG1, GEN1, RPA2, NTMT1, PLEKHH3, PNKP, AMACR, BUD13, ZW10, PIGF, TMEM69, UTP14A, TOMM40L, FDPS,
SDF4, RICTOR, MROH1, CNNM2, AP3B1, SNX1, ANKRD13A, ZNF266, CYSRT1, DNAAF11, CHCHD4, C11orf68, FBXO28, P2RY2, PAOX, APOC4, NEDD8, ISM2, DNAJC4, PKMYT1, XTBD1, INTS14, WDR59, ADI1, CFAP52,
SLC35A3, CIMIP2B, MRPS18B, PRKCA, EMC3, SRF, DEPP1, AP4B1, NFYC, ERLEC1, SESN1, TMCO2, FLVCR2, SLC22A23, ANKRD11, SPEF2, LZTFL1, EFNA3, BET1L, DNAAF10, RINL, HOMER1, DERL1, IVD, VPS29,
TRIM67, DESI2, TLCD1, ERLIN2, ANKRD10, OR5B12, HSPA1L, ZBTB22, MVD, TRMT112, BTG1, CDKN2C, RBM25, SLC39A14, EMC7, TRMT10A, ZNF594, CDC42EP4, TMEM134, ERN1, ZNF516, WDR35, RBM5, PLAG1, TSLIG2,
NALF2, HYCC1, LMAN2, SLC66A1, MISFA, ATP6V0D1, FDX2, CC2D1B, BTAF1, CSF3, ATXN7L3, LRRC27, USPL1, LAPTM4A, OTUD4, FAM174B, NIFK, CWC15, PRKCZ, APMAP, NFIC, ZNF507, ALG9, DYNLT3, PEX39,
FANCM, NSUN4, GLT8D1, TLNRD1, PIP4K2A, ATP11B, SIRAL2, RMDN1, APOC1, EXOSC9, PPP2R2D, RRN3, RCOR2, SDHA, C14orf119, USP1, ZNF496, PUS10, CFAP97, DNMBP, GCH1, SEPTIN9, PHYH, LRRC57, ZNF285,
PCMTD1, P4HB, ZKSCAN5, GPX1, RAP2C, UFC1, BAP18, AHSG, H1-5, EIF2A, CPE, ALMS1, PLXNB3, ANAPC4, EGLN3, N4BP1, MRTO4, EIF3D, FBXO25, MED6, ANKRD12, COMMD1, STARD13, DDX25, TET1,
YBEY, GINS4, DPH5, TIRAP, PRDX5, NOA1, SCN9A, KATNAL2, DEPDC1, RAB3GAP2, ABHD1, FOSL1, FANCC, ZBTB33, ATF7, H3C1, SLC12A5, TMX2, TBC1D22A, IFT140, MAD2L1BP, NES, SMU1, KDM4D, TIMM8B,
TSC2, DRAM2, TM4SF1, LGR4, LEO1, COX11, CNTNAP1, HERC3, CCNA2, GPHN, RAB5C, ZKSCAN1, LNPEP, GBF1, EXO1, RTEL1, FBXO15, ADIPOR2, TSGA10, SIDT2, ASNS, GTF3C6, TXNDC16, COG2, BLOC1S5,
INO80B-WBP1, ANKRD31, RAPH1, NOTUM, UTP6, TSN, PTCD3, PSMD12, MIS12, EPHA2, HMOX2, PHLDA3, TRAP1, C22orf23, ATRN, CABLES2, CELSR1, STEEP1, LMBRD1, VPS39, ZNF136, MELTF, CYP1A1, TRIM46, CNGA4,
SLC25A45, TMEM140, IMP4, DIAPH1, SLC35E3, NSMF, TARBP2, CLPB, OLA1, HIGD2A, ADAT2, CLIC1, C1orf74, ECT2, COMT, RAB1A, TMED1, ZNF841, CTSB, DPY30, PAIP1, STX18, CPLX2, TCEANC2, ALS2,
NAT8, MYO1F, HLA-A, EEIG1, AHCY, MTG2, SUV39H2, APAF1, UBE2H, GOLGA7B, HIRIP3, WWOX, USP46, ANKMY2, ELP6, SCNN1A, VPS9D1, APBB2, SIK3, PPP2R5D, TKT, ROCK2, METTL1, SERTAD2, MEF2B,
LIMA1, DAPK2, MKRN1, PCNA, KIAA1671, KCTD11, SMIM26, RAP2B, NDUFA2, NDUFB10, FBXO32, VAMP7, TMEM187, VAMP3, CTDSPL, GATAD1, SNX11, ESCO1, H2AC4, CPTP, PRPF39, ARHGEF1, LYPLA2, PUS3, COPS9,
SPRY4, TSPYL2, HASPIN, CHCHD10, FAM133B, PLSCR1, QPRT, FAM91A1, IFIH1, FASTK, NIF3L1, PPA2, KLHL12, HPS6, LONRF1, SYNGR2, AP3S2, RPSA, SCAF1, RTKN, SPRY1, COASY, TMEM63B, MRFAP1L1, PIH1D1,
ZYX, CENPH, YARS1, GRK5, CLN3, CENPA, ARHGAP11B, GIPC1, MZT1, STRADB, USF2, FZD9, NDUFS5, ANXA4, NPLOC4, RTRAF, PTK2B, POLR3F, MRPL21, ZMYND19, THBS4, PPP1R13B, CREM, IPO4, CCDC82,
USP4, CSK, SLC75A1, VPS4B, TBR1, PACRG, ZNF77, FBXO45, GPN2, ZNF160, CMPK1, TADA2B, CGGBP1, SLC35D2, C1QL4, DSP, ETV3, NEUROD4, FANCD2, DARS2, PCDHB6, ZNF587B, PDGFC, TFDP2, CCDC86,
CUEDC2, UBLCP1, MSANTD2, SLC6A12, SYN1, OXLD1, ARL15, GRB2, DOHH, GET4, DNLZ, EEF1A1, ATP5F1C, PDZD11, PRXL2B, DELE1, RPL17-C18orf32, FOS, PPP1R7, MAP3K10, MRPL28, CLDN6, CLCN4, EFR3A, COPG1,
TARBP1, KCNH6, TCF12, PTDSS1, TMEM60, FRMD3, IL40, CNPY3, ZNF778, HIGD1A, ECE1, PRPF6, TFPT, RAB21, CDV3, CAPRIN2, GLRA1, MYO7A, SYNM, UFL1, PARK7, JAK3, MRPS2, WASHC4, SOS1,
FMR1, GNL2, ABCC3, WDR18, ARPC2, SPIRE2, NOMO1, PRRC1, PLEKHJ1, CNIH2, ATP9B, RBM4B, TNNI3K, MRM2, PPARGC1A, LRCH4, ZNF428, UBE2K, C11orf97, ALG10B, COPS7B, TTLL4, CPSF4L, CYP4V2, SMCR8,
GADD45B, BAD, GLO1, AP3M2, TXNRD3, ALG1, GMEB2, NEU1, TTLL1, NTAQ1, TRMT13, C22orf46P, PEX13, CCDC91, RFESD, MRM3, SPINDOC, H2AX, SLTM, SNX17, MEGF9, DNAH11, PRR35, TK1, ETFB,
ABCE1, PTS, TMEM179B, SLC5A3, RILP, CYB5R5, CUX1, TMEM131, CANX, AATF, DERL2, ACAA1, NUBPL, KIF1C, PINK1, MZT2B, KCTD9, RASGRF1, LRRC1, CCL15, PRPF40B, DRC9, APRT, CUTA, PHGDH,
HOXA4, PMM1, BCAT1, PRDX3, HTT, RAB9A, PIAS1, FAAH

Transcription factor: HBP1 (HMG-box transcription factor 1)
